Organism: Homo sapiens
Source: GenCC gene-disease validity submissions

Genes (1):
- INPP5E (inositol polyphosphate-5-phosphatase E): moderate (autosomal recessive, Ambry Genetics); limited (autosomal recessive, Ambry Genetics); moderate (autosomal recessive, ClinGen) PMID:16493448 PMID:19668215; moderate (autosomal recessive, Genomics England PanelApp); 3 more

Disease: MORM syndrome
Identifier: MONDO:0012423
